Transcription factor: HSF5 (heat shock transcription factor 5)
Species: Homo sapiens
Database: ChEA3 tissue library, ovary
Content: genes co-expressed with the factor in samples of this tissue

Co-expressed genes (300):
OR9G3P OR5B17 TRIM49 OR8H3 OR5B2 FSHB OR8U1 SPATA31A3 CTD-2313N18.8 UBTFL1 ZNF705EP AP000445.2 TRIM64B MS4A18 CH17-262O2.2 SLC22A24 OR6K2 OR6N2 SPATA31A1 TRIM51BP NF1P7 TRIM64DP RP11-56P9.11 DEFB107B BP-21264C1.1
KRTAP21-1 TRIM77 AC079395.1 OR10D3 ZNF705CP TRIM64FP SMG1P2 OR4D10 OR4C7P OR5AR1 TRIM77BP RP11-51L5.4 PRAMEF25 OR52B1P INTS4P2 OR14I1 RP11-527L4.9 SMR3A OR2L2 OR5AK2 RP11-216M21.8 OR51M1 OR2M4 GHRHR OR5I1
AC006548.19 TRIM49B PRAMEF15 GOLGA8DP C2orf78 CASP1P2 OR9I1 PLET1 OR51F1 MEPE POTEB TRIM51G DEFB119 TRIM51CP OR2L13 AP000648.3 ZNF840P TRIM53BP LRRC72 HNRNPCL3 TRIM51 BMS1P15 TCP11X1 TCP11X2 ZNF72BP
UGT2B25P OR2M3 IZUMO3 DEFB108B WDR64 SLC6A5 TRIM49C NHLH2 OR8K1 TRIM49D2 CA10 SLC25A31 TRIM51EP DDX4 DEFB107A NXF5 RP11-632K20.2 CT47A12 SLC9B1P3 RP11-626K17.5 AC073464.11 TEX28 CR1L PRAMEF11 RPL31P57
DEFB105B SLC26A5 BMS1P13 BPIFC AC125634.1 OR10J3 SPDYE7P TRIM53CP DEFB128 UBTFL2 RP11-163O19.16 OR4P4 OR7E145P OR5D17P CH17-260O16.1 UGT2B24P OR2T7 OR2T1 CXorf51B RP11-72M10.2 FRG2EP RP11-368J21.3 FBXO47 OR1N2 OR5D16
CTD-2132H18.5 PNLIPRP2 TMEM225 SPATA31A6 KIR3DP1 OR5M5P ZNF733P OR10A4 UGT2B28 ENTHD1 KRT28 OR10H4 BMS1P9 DGAT2L6 TMPRSS11F OR4D1 SLFN14 OR1L1 KRT39 OR4C46 PGLYRP3 OR5AZ1P SLC9B1P4 MBD3L3 UBTFL6
ADH5P4 NF1P2 OR2M1P OR4B1 RFX6 OR51F2 RP11-163O19.10 OR5B21 OR4H12P SLC17A6 ST13P12 OR4K11P OR4N3P ANKFN1 BTG4 MYO1H ZNG1E OR2M2 PTPN20CP NXF2B RP11-96F8.1 OR2L3 OR1L4 TCP11X3P KIR3DL2
CTD-3187F8.12 CFAP141 DEFB104B OR9I3P CTAGE1 TSBP1 OR8D1 OR5BB1P GOLGA6D MS4A12 PNLIPRP3 MUSK OR4C15 GUCY2F CSN2 RP11-1396O13.14 OR4K8P PRAMEF22 ELAVL4 PRAMEF30P RP11-313I2.10 OR4D8P RP11-114H24.2 CARD17P ZNF734P
CASP12 UGT2B11 CCDC175 C1orf105 AMYP1 TOX4P1 ZNF847P FOXD4L5 SLC9B1P2 TARDBPP2 SEMG2 RP11-358N4.6 KIR3DL1 OR2T27 DEFB116 NF1P10 AC104389.32 OR1A1 OR8J1 RP11-72M10.5 RP11-513D4.1 HNRNPA3P5 OR2T2 TPTE2P3 TPTE2
AC004980.8 OR10J1 IFNA10 ANKRD20A17P OR5M13P TPTE2P1 CH17-13I23.1 UBTFL5 PPP1R3A TRIM64C RGPD6 CTBP2P1 NXF4 FRMD7 GPX5 SPMIP7 ANKRD20A4P GJA10 TRIM48 ZNF705B OR5AS1 KIR2DL2 OR10K2 ADAD1 OR10K1
OR10J4 RP11-1378G18.1 OR2T4 OR10Z1 POTEG TAS2R16 PRAMEF6 IL22 CUBNP3 CDH12P2 GTF2IP3 SPACA1 ZNF658 BMS1P16 RP11-51L5.3 GPRC6A AC108938.3 OR2T34 RP11-345J4.1 CASP5 HNRNPA3P4 OR5AK1P OR10V1 OR6C75 ANKRD20A9P
PRAMEF20 DEFB109A PDE6C KRTAP9-2 OR12D1 MCF2 HFM1 RP11-368M16.3 OR6K3 CT47A6 IGKV2D-26 CABS1 OR5D18 TRIM49D1 OR4Q3 OR8B12 RP11-526D8.7 DEFB104A RHAG LIPM ANKRD30A RP11-294C11.11 GABRR3 GPR139 TRIM53AP
